# senile angioma

Organism: Homo sapiens
Source: Harmonizome dataset DISEASES Text-mining Gene-Disease Association Evidence Scores
Set type: disease
Association: gene-disease associations from automated text-mining of biomedical literature
Measurement: association by text-mining

Genes (9):
IVL CCNE1 MIB1 KDR THBD HBA1 HBA2 TF CD34
